Organism: Mus musculus
Source: miEAA, miRWalk Pathways mature

microRNAs (46):
mmu-miR-30a-5p, mmu-miR-143-3p, mmu-miR-16-5p, mmu-miR-425-5p, mmu-miR-758-3p, mmu-miR-362-5p, mmu-miR-149-5p, mmu-miR-205-5p, mmu-miR-301b-3p, mmu-miR-18a-5p, mmu-miR-7b-5p, mmu-miR-486a-5p, mmu-miR-214-3p, mmu-miR-324-3p, mmu-miR-26a-5p, mmu-mir-29a, mmu-miR-24-3p, mmu-miR-19b-3p, mmu-miR-9-5p, mmu-miR-124-3p, mmu-let-7b-5p, mmu-miR-709, mmu-miR-297a-5p, mmu-miR-449a-5p, mmu-miR-200a-3p,
mmu-miR-216a-5p, mmu-miR-126a-3p, mmu-let-7c-5p, mmu-miR-340-5p, mmu-miR-17-5p, mmu-miR-30e-5p, mmu-miR-15a-5p, mmu-miR-133a-3p, mmu-miR-223-3p, mmu-miR-101a-3p, mmu-miR-181a-5p, mmu-miR-21a-5p, mmu-miR-20a-5p, mmu-miR-217-5p, mmu-miR-136-5p, mmu-miR-26b-5p, mmu-miR-210-3p, mmu-miR-195a-5p, mmu-mir-137, mmu-miR-122-5p, mmu-miR-451a

microRNA set: mmu05213 Endometrial cancer
